snoRNA binding
Drosophila melanogaster, Gene Ontology annotations

Binding to a small nucleolar RNA.

Identifier: GO:0030515
Parent terms: is a RNA binding
Child terms with annotated genes: U3 snoRNA binding (5); box C/D sno(s)RNA binding (1); box H/ACA snoRNA binding (2)
Aspect: molecular function
Evidence codes: IBA biological aspect of ancestor; IDA direct assay; IEA electronic annotation; ISS sequence or structural similarity

Genes annotated directly (7):
- CG3071 (uncharacterized protein): enables, ISS
- CG7246 (uncharacterized protein): enables, IEA
- l(3)07882 (lethal (3) 07882): enables, ISS
- Nop10 (Nop10 ribonucleoprotein): enables, IEA
- nop5 (nop5): enables, IEA; IBA
- Nop56 (Nop56): enables, IEA; ISS; IBA
- stx (stuxnet): enables, IDA (has input snoRNA:Me28S-G2703a; has input snoRNA:Me28S-G2703c; has input snoRNA:Me18S-A1061) PMID:41548216

Genes annotated directly: enables, IBA (7):
- noi (noisette)
- CG4866 (uncharacterized protein)
- CG8064 (uncharacterized protein)
- CG11920 (uncharacterized protein)
- CG5986 (uncharacterized protein)
- l(2)k09022 (lethal (2) k09022)
- bys (by S6)

Further genes annotated to more specific terms (7):
Rrp5 CG3735 CG1671 U3-55K NHP2 Gar1 WDR79
